# activation of GTPase activity (GO:0090630)

Organism: Caenorhabditis elegans
Source: WormEnrichr library GO Biological Process GeneRIF
Set type: genes linked to the term through PubMed papers that mention both

Genes (34):
- cyk-4 (Rac GTPase-activating protein 1)
- raga-1 (GTP-binding protein)
- lin-35 (Retinoblastoma-like protein homolog lin-35)
- chin-1 (Chimerin 2)
- mtm-1 (Phosphatidylinositol-3,5-bisphosphate 3-phosphatase mtm-1)
- ced-5 (Dedicator of cytokinesis protein 1)
- mef-2 (MEF2 transcription factor homolog)
- lin-39 (Homeobox protein lin-39)
- ced-2 (Cell death abnormality protein 2;SH3 domain-containing protein)
- unc-89 (Muscle M-line assembly protein unc-89)
- msp-51 (Major sperm protein 19/31/40/45/50/51/53/59/61/65/81/113/142)
- cdc-42 (Cell division control protein 42 homolog)
- ced-10 (Ras-related protein ced-10)
- cnt-1 (ANK_REP_REGION domain-containing protein;Arf-GAP with coiled-coil, ANK repeat and PH domain-containing protein 2;Truncated cnt-1)
- daf-18 (Phosphatidylinositol 3,4,5-trisphosphate 3-phosphatase and dual-specificity protein phosphatase daf-18)
- rin-1 (Protein kinase domain-containing protein;Protein sprint;Rab-GAP TBC domain-containing protein;SH2 domain-containing protein;TLDc domain-containing protein;VPS9 domain-containing protein)
- npr-6 (G-protein coupled receptors family 1 profile domain-containing protein)
- egl-47 (putative G-protein coupled receptor egl-47)
- lin-18 (Inactive tyrosine-protein kinase RYK)
- cgef-1 (DH domain-containing protein)
- goa-1 (Guanine nucleotide-binding protein G(o) subunit alpha)
- mrck-1 (Serine/threonine-protein kinase mrck-1;non-specific serine/threonine protein kinase)
- rac-2 (Ras-related protein rac-2)
- rhgf-2 (DH domain-containing protein)
- ced-12 (Cell death abnormality protein 12)
- let-23 (Receptor tyrosine-protein kinase let-23;receptor protein-tyrosine kinase)
- eps-8 (SAM domain-containing protein;SH3 domain-containing protein)
- rho-1 (Ras-like GTP-binding protein rhoA)
- rab-5 (small monomeric GTPase)
- rme-6 (Receptor-mediated endocytosis protein 6)
- eat-16 (RGS domain-containing protein;Regulator of G-protein signaling 7)
- mpz-1 (PDZ domain-containing protein)
- mib-1 (RING-type domain-containing protein)
- mir-1 (ncRNA)
